Pathway: Methylation
Species: Rattus norvegicus
Database: Wikipathways, Enrichment Map gene sets
Identifier: WP1282

Genes (7):
Mat2a, Inmt, Hnmt, Pnmt, Tpmt, Mat1a, Comt
